Gene list: Regulatory T(Treg) cell_Undefined_Human
Species: Homo sapiens
Database: Harmonizome dataset CellMarker Gene-Cell Type Associations
Description: Regulatory T(Treg) cell cell from Undefined tissue from Human (CL_0000815) (CellMarker)
Set type: cell type
Association: gene-cell type associations by data aggregation
Measurement: association by data aggregation

Genes (13):
- CD4 (CD4 molecule)
- CTLA4 (cytotoxic T-lymphocyte associated protein 4)
- ENTPD1 (ectonucleoside triphosphate diphosphohydrolase 1)
- FOXP3 (forkhead box P3)
- ICOS (inducible T cell costimulator)
- IL2RA (interleukin 2 receptor subunit alpha)
- IL7R (interleukin 7 receptor)
- ITGAE (integrin subunit alpha E)
- LAYN (layilin)
- NELL1 (neural EGFL like 1)
- REL (REL proto-oncogene, NF-kB subunit)
- TNFRSF18 (TNF receptor superfamily member 18)
- TNFRSF4 (TNF receptor superfamily member 4)
